Disease: West Nile fever
Species: Xenopus laevis
Database: Alliance of Genome Resources disease annotations
Description: A viral infectious disease that results in infection, has material basis in West Nile virus (Orthoflavivirus nilense), which is transmitted by Culex and transmitted by Aedes mosquitoes. The infection has symptom fever, has symptom sore throat, has symptom headache, has symptom body ache, has symptom nausea, has symptom maculopapular rash and has symptom vomiting.
Identifier: DOID:2366
Synonyms: West Nile fever meningitis; West Nile Fever meningoencephalitis; West Nile Fever Myelitis; WEST NILE VIRUS, SUSCEPTIBILITY TO
Parent terms: is a Flavivirus Infections; is a Arbovirus Encephalitis
Evidence codes: IEA electronic annotation

Associated genes (1):
- rfc1.L (replication factor C subunit 1 L homeolog): implicated via orthology, IEA based on RFC1 (Hsa)
